Gene list: positive regulation of Wnt signaling pathway
Species: Danio rerio
Database: FishEnrichr library Phenotype GeneRIF Predicted zscore
Set type: genes predicted for the term from their co-expression with genes already linked to it

Genes (73):
ackr3b, ajuba, akt2, alcamb, arf1, boc, cdh2, cdon, cemip2, col18a1a, col4a5, col4a6, ctnna1, dld, dlx3b, dusp6, efnb2b, enc3, ephb4a, ephb4b, ewsr1a, fbn3, fgf3, fgfr1a, fgfr2,
foxc1a, frem1b, fzd7a, fzd7b, gli2a, gli2b, gpc4, gspt1l, hmcn2, igf2bp1, ism1, itga8, itgav, jam3b, krt8, lama1, lamb1a, lfng, myh10, net1, nog1, notch3, panx1a, pard6gb, pcdh18b,
plod1a, prickle1b, ptch2, rab11a, rad21a, ror2, sae1, six3b, smarca4a, smarcc1a, smo, sox5, sox9a, sulf1, tbx2b, tfap2a, vangl2, vclb, wls, wnt5b, yap1, ybx1, znf503
